# PSMA5

Organism: Homo sapiens
Source: miEAA, miRTarBase mature

microRNAs (6):
- hsa-miR-100-5p
- hsa-miR-192-3p
- hsa-miR-3185
- hsa-miR-4709-3p
- hsa-miR-6505-3p
- hsa-miR-6800-3p
